HT-55
Homo sapiens, Enrichr library DepMap WG CRISPR Screens Broad CellLines 2019

Set type: genes whose CRISPR knockout reduces the fitness of a cancer cell line
Resource: https://depmap.org/

Genes (322):
ABCB10, ABI1, ABT1, ACACA, ACD, ACLY, ACTL7A, ACTR3, ACTR5, ADAMTS7, ADAT3, ADSS2, AHCYL1, AP3B1, AQP12B, ARF1, ARHGEF5, ARID3A, ARMC6, ARPC2, ASB6, ASF1B, ATIC, ATP1B3, ATP2B1,
ATP5F1A, BBLN, BET1, BMPR1A, BOLA2, BORCS5, BPNT1, BRAF, BRPF1, BTBD9, C20orf173, C8orf33, CA5A, CAMLG, CASC3, CASTOR3P, CASZ1, CCDC137, CCDC78, CCR5, CDC25A, CDC42SE1, CDK4, CDK5RAP2, CEBPA,
CEP250, CHRND, CHRNG, CIMIP2A, CIT, CKAP2, CLK2, CLPS, CMIP, CNBD2, CNP, COP1, COQ7, COX10, CRAMP1, CSPG4, CTAGE9, CTBP2, CTNNB1, CTSZ, CUL7, CYBRD1, CYFIP1, DET1, DHX29,
DNAJA1, DNMT1, DPF2, DPH1, DPH2, DPP7, DPPA2, EAF1, ECT2L, EDEM2, EEF1E1, EFR3A, EGFR, EGLN2, ELAVL1, EP300, EPC2, ERMP1, ESPN, EXOC2, FAM120A2P, FASN, FBXW11, FBXW12, FDFT1,
FERMT1, FGG, FKBPL, FLII, FOXL2, GAB1, GATAD2A, GGT6, GML, GNAS, GOLGA6B, GOLGA6L10, GOLGA6L6, GOLGA8N, GOLGA8R, GPATCH1, GPATCH8, GPR61, GRHL2, GRK2, H2BC15, HAX1, HDAC4, HNF1B, HNRNPCL1,
HOXA9, HSBP1, HSPA1B, HSPA8, IGF1R, ILK, INS, IQGAP1, IRF2BP2, IRS2, ITCH, KBTBD2, KCTD10, KEAP1, KIF20A, KLF5, KMT2D, KRT17, KRT18, KRTAP5-9, KRTCAP2, LCE1E, LCN10, LCN6, LCN8,
LGALS9B, LIG3, LINC02875, LSM10, LST1, LTBP3, LUC7L2, LURAP1, LYPD2, LYRM2, MAEA, MAP1LC3A, MAPKAP1, MARK2, MED15, MED23, MED24, MED31, MFNG, MMP24, MPHOSPH6, MSRB1, MT2A, MTRNR2L6, MYB,
MYH7B, MYLK2, MYO9B, NAGLU, NBPF15, NCOA5, NCOA6, NDUFA9, NDUFAF1, NDUFB2, NDUFB3, NDUFB7, NDUFB9, NDUFS1, NDUFS3, NDUFS8, NIPAL2, NISCH, NPIPB5, NSUN4, NXT1, OAT, OGDH, OGFOD1, OGFR,
OPA1, OR1E2, OR4N2, OR7G3, OR8A1, OSBP, OVCA2, PARN, PARP10, PCDHA4, PCNX3, PDCL, PFAS, PFDN4, PI4KB, PIGH, PIGU, PIK3CA, PKD1, PLAGL2, PMM2, PNISR, POLE3, PPIAL4D, PRAM1,
PRAMEF17, PRODH, PSAT1, PTMA, RAB10, RAB22A, RBM38, RBX1, RFFL, RNASEH2A, RNF123, RPL22L1, RPUSD4, RRAGA, RRAGC, RSPH10B2, RXRA, SACK1C, SAMD4B, SCAND1, SCRT1, SDHAF1, SFR1, SH2B1, SHLD1,
SIVA1, SLBP, SLC1A5, SLC4A5, SMARCA5, SMG8, SMUG1, SNRPA, SOX9, SP2, SPAG4, SPDYE1, SPTSSA, SQLE, STN1, STRA13, STT3A, STX4, STXBP3, SUPT20H, SUZ12, TADA1, TADA2B, TAF6L, TCF7L2,
TEPSIN, TFAP4, TIGD1, TIPRL, TM2D3, TM7SF2, TM9SF4, TP53INP2, TRIM49C, TRMT10C, TRMT6, TRMT61A, TRNP1, TSC22D2, TTLL11, TUBB4A, TUBB4B, TUBD1, TVP23C, UBE2O, UBE2Z, UCHL5, UMPS, UPF3A, UPK3BL1,
UQCC1, UQCC2, UQCR10, USP1, VKORC1L1, VPS39, VPS4B, WASF2, WBP1L, WDR48, XRCC1, YPEL1, YWHAZ, ZACN, ZBTB7A, ZBTB7B, ZCWPW2, ZDHHC7, ZFTRAF1, ZNF133, ZNF335, ZNF469
